PMC10003241__F3
Homo sapiens, Harmonizome dataset PFOCR Pathway Figure Associations 2024

Metabolic Features of Osteoblasts: Implications for Multiple Myeloma (MM) Bone Disease (Pathway Figure Optical Character Recognition, )

Study: PMC10003241
Link: https://pfocr.wikipathways.org/figures/PMC10003241__F3.html
Set type: pathway
Association: protein-pathway associations extracted from figures in published literature
Measurement: association by literature curation

Genes (10):
- COL1A1 (collagen type I alpha 1 chain)
- ASNS (asparagine synthetase (glutamine-hydrolyzing))
- GLS (glutaminase)
- SLC1A3 (solute carrier family 1 member 3)
- SLC38A2 (solute carrier family 38 member 2)
- RUNX2 (RUNX family transcription factor 2)
- SLC7A7 (solute carrier family 7 member 7)
- LRP6 (LDL receptor related protein 6)
- LRP5 (LDL receptor related protein 5)
- SLC1A5 (solute carrier family 1 member 5)
